Organism: Homo sapiens
Source: Harmonizome dataset HMDB Metabolites of Enzymes
Set type: metabolite
Association: protein-metabolite associations by manual literature curation
Measurement: association by literature curation

Genes (16):
GABRA1 GABRA2 GABRA3 GABRA5 GABRB1 GABRB2 GABRB3 GABRD GABRE GABRG1 GABRG2 GABRG3 GABRP GABRR1 GABRR2 GABRR3

Gene list: Halazepam
Link: http://www.hmdb.ca/metabolites/HMDB14939
